Tmem65
Mus musculus, miEAA, miRTarBase mature

microRNAs (4):
mmu-miR-3095-5p, mmu-miR-9-5p, mmu-miR-377-3p, mmu-miR-693-3p
